Disease: combined oxidative phosphorylation deficiency 41
Species: Saccharomyces cerevisiae S288C
Database: Alliance of Genome Resources disease annotations
Description: A combined oxidative phosphorylation deficiency that has material basis in homozygous or compound heterozygous mutation in the GATB gene on chromosome 4q31.3.
Identifier: DOID:0112119
Synonyms: COXPD41; GATB-RELATED CONDITION
Parent terms: is a autosomal recessive disease; is a combined oxidative phosphorylation deficiency
Evidence codes: IEA electronic annotation

Associated genes (1):
- PET112 (glutamyl-tRNA(Gln) amidotransferase subunit PET112): implicated via orthology, IEA based on GATB (Hsa)
